# p115

Organism: Homo sapiens
Source: Harmonizome dataset GeneRIF Biological Term Annotations
Set type: biological term
Association: gene-biological term associations from literature-supported statements describing functions of genes
Measurement: association by literature curation

Genes (20):
- ARHGEF11 (Rho guanine nucleotide exchange factor 11)
- ARHGEF1 (Rho guanine nucleotide exchange factor 1)
- RHOA (ras homolog family member A)
- PAK2 (p21 (RAC1) activated kinase 2)
- ARHGEF12 (Rho guanine nucleotide exchange factor 12)
- COPB2 (coat protein complex I subunit beta 2)
- PTP4A1 (protein tyrosine phosphatase 4A1)
- SCYL1 (SCY1 like pseudokinase 1)
- MAPK3 (mitogen-activated protein kinase 3)
- MIF (macrophage migration inhibitory factor)
- ARHGAP4 (Rho GTPase activating protein 4)
- SEC31A (SEC31 homolog A, COPII component)
- TP53 (tumor protein p53)
- ALG2 (ALG2 alpha-1,3/1,6-mannosyltransferase)
- FTCD (formimidoyltransferase cyclodeaminase)
- F2 (coagulation factor II, thrombin)
- MAPK1 (mitogen-activated protein kinase 1)
- COG2 (component of oligomeric golgi complex 2)
- GBF1 (golgi brefeldin A resistant guanine nucleotide exchange factor 1)
- USO1 (USO1 vesicle transport factor)
